intracellular protein localization
Dictyostelium discoideum, Gene Ontology annotations

Any process in which a protein is transported to, or maintained in, a specific location.

Identifier: GO:0008104
Synonyms: cellular protein localisation; cellular protein localization; protein localisation
Parent terms: is a macromolecule localization
Child terms with annotated genes: intracellular protein transport (220); protein transport (261); protein import into peroxisome matrix, docking (3); protein localization to organelle (139); protein localization to cell surface (2); protein localization to phagophore assembly site (5); protein localization to trailing edge (2); maintenance of protein location (10); protein insertion into membrane (18); protein localization to membrane (36); protein localization to cell division site (8); protein localization to spore cell wall (1); protein localization to cell leading edge (3); protein localization to cell periphery (34)
Aspect: biological process
Further genes annotated only to more specific terms: 351
Evidence codes: IBA biological aspect of ancestor; IEA electronic annotation; IMP mutant phenotype

Genes annotated directly (19):
- aarA (hypothetical protein): involved in, IMP (has input rgaA; has input ctxA; has input mhcA; happens during sorocarp stalk development) PMID:22902739
- ctxA (actin binding protein): involved in, IMP (has input rgaA; has input mhcA; part of epithelium-like organization) PMID:22902739
- DDB_G0272600 (RING zinc finger-containing protein): involved in, IMP (has input DDB_G0292878) PMID:39059394
- DDB_G0273951 (RING zinc finger-containing protein): involved in, IMP (has input DDB_G0292878) PMID:39059394
- DDB_G0275889 (hypothetical protein): involved in, IMP (has input UniProtKB:Q556N8; has input DDB_G0279509; has input DDB_G0283369; has input DDB_G0292878) PMID:39059394
- DDB_G0279509 (hypothetical protein): involved in, IMP (has input DDB_G0292878) PMID:39059394
- DDB_G0283369 (regulator of chromosome condensation domain-containing protein): involved in, IMP (has input DDB_G0292878) PMID:39059394
- eb1 (microtubule-associated protein EB1): involved in, IMP (has input hspc300; happens during mitotic cell cycle) PMID:20530573
- erkB (ERK subfamily protein kinase): acts upstream of or within, IMP (has input gtaC; happens during response to cAMP; happens during response to folic acid) PMID:35916164
- fttB (hypothetical protein): involved in, IMP (has input mhcA; occurs in cleavage furrow) PMID:20951045; IBA
- gapA (IQGAP-related protein): involved in, IEA
- gpaD (G-protein subunit alpha 4): acts upstream of or within, IMP (has input gtaC; part of response to folic acid) PMID:35916164
- grlL (G-protein-coupled receptor family 3 protein 11): acts upstream of or within, IMP (has input gtaC; part of response to folic acid) PMID:35916164
- icpA (inner centromere protein, ARK binding region family protein): acts upstream of or within, IMP PMID:16339076
- mhcA (myosin II heavy chain): acts upstream of or within, IMP PMID:16339076
- racE (Rho GTPase): involved in, IEA
- racH (Rho GTPase): acts upstream of or within, IMP (has input vacA) PMID:17004322 | involved in, IEA
- rgaA (IQGAP-related protein): involved in, IMP (has input mhcA; part of epithelium-like organization) PMID:22902739; IEA
- vinA (vinculin A): involved in, IMP (has input dcsA; part of sorocarp stalk development) PMID:21393547; IMP (has input rgaA; has input ctxA; has input mhcA; part of sorocarp stalk morphogenesis) PMID:22902739

Genes annotated directly: involved in, IBA (4):
- exoc8 (exocyst complex subunit 8)
- DDB_G0289029 (IST1-like protein)
- DDB_G0283829 (hypothetical protein)
- DDB_G0281353 (hypothetical protein)
